microRNA hsa-miR-92 (MIR92)
Therapeutic Target Database, clinical trial target



Drugs by highest clinical status
Phase 1: MRG-110
